Organism: Homo sapiens
Source: Probes & Drugs

Targets (12):
- ADRA1A (adrenoceptor alpha 1A): cellular pActivity 7.05
- ADRA2A (adrenoceptor alpha 2A): agonist; biochemical pActivity 6.65; cellular pActivity 7.06
- ADRA2B (adrenoceptor alpha 2B): agonist, inhibitor; biochemical pActivity 6.8
- ADRA2C (adrenoceptor alpha 2C): agonist, inhibitor; biochemical pActivity 6.3
- ALOX15 (arachidonate 15-lipoxygenase): biochemical pActivity 4.6
- CHRM1 (cholinergic receptor muscarinic 1): biochemical pActivity 4.75
- HRH2 (histamine receptor H2): cellular pActivity 4.8
- HTR1A (5-hydroxytryptamine receptor 1A): cellular pActivity 5.19
- LMNA (lamin A/C): biochemical pActivity 6.4
- NISCH (nischarin): agonist; biochemical pActivity 8.38; cellular pActivity 7.11; drug target
- PMP22 (peripheral myelin protein 22): biochemical pActivity 4.02
- TDP1 (tyrosyl-DNA phosphodiesterase 1): biochemical pActivity 4.6

Compound: MOXONIDINE
